negative regulation of alpha-beta T cell proliferation
Mus musculus, Gene Ontology annotations

Any process that stops, prevents, or reduces the frequency, rate or extent of alpha-beta T cell proliferation.

Identifier: GO:0046642
Synonyms: down regulation of alpha-beta T cell proliferation; down-regulation of alpha-beta T cell proliferation; downregulation of alpha-beta T cell proliferation; negative regulation of alpha-beta T lymphocyte proliferation; negative regulation of alpha-beta T-cell proliferation; negative regulation of alpha-beta T-lymphocyte proliferation
Parent terms: is a negative regulation of T cell proliferation; is a negative regulation of alpha-beta T cell activation; is a regulation of alpha-beta T cell proliferation
Regulates: negatively regulates alpha-beta T cell proliferation
Child terms with annotated genes: negative regulation of NK T cell proliferation (1); negative regulation of CD4-positive, alpha-beta T cell proliferation (8); negative regulation of CD8-positive, alpha-beta T cell proliferation (2)
Aspect: biological process
Evidence codes: IBA biological aspect of ancestor; IDA direct assay; IMP mutant phenotype

Genes annotated directly (4):
- Btla (B and T lymphocyte associated): acts upstream of or within, IMP PMID:15568026
- Cblb (Cbl proto-oncogene b): acts upstream of or within, IMP (negatively regulates alpha-beta T cell proliferation) PMID:14973438
- Tnfrsf14 (tumor necrosis factor receptor superfamily, member 14 (herpesvirus entry mediator)): acts upstream of or within, IDA (negatively regulates alpha-beta T cell proliferation) PMID:15568026 | involved in, IBA
- Itch (itchy, E3 ubiquitin protein ligase): acts upstream of or within, IMP (negatively regulates alpha-beta T cell proliferation) PMID:14973438

Further genes annotated to more specific terms (10):
- Arg2 (arginase type II)
- Cd274 (CD274 antigen)
- Cd44 (CD44 antigen)
- Lgals9 (lectin, galactose binding, soluble 9)
- Slc4a2 (solute carrier family 4 (anion exchanger), member 2)
- Tarm1 (T cell-interacting, activating receptor on myeloid cells 1)
- Twsg1 (twisted gastrulation BMP signaling modulator 1)
- Vsir (V-set immunoregulatory receptor)
- Xcl1 (chemokine (C motif) ligand 1)
- Zbtb7b (zinc finger and BTB domain containing 7B)
